# Early-Onset Sarcoidosis

Organism: Rattus norvegicus
Source: Rat Genome Database disease ontology annotations
Evidence codes: ISO sequence orthology

Genes annotated directly (1):
- Nod2 (nucleotide-binding oligomerization domain containing 2): ISO from ClinVar PMID:11385576

Identifier: DOID:9002517
Parent terms: is a sarcoidosis
Child terms with annotated genes: Blau syndrome (1)
